GATA4
Homo sapiens, Harmonizome dataset ChEA Transcription Factor Targets

GATA binding protein 4. This gene encodes a member of the GATA family of zinc-finger transcription factors. Members of this family recognize the GATA motif which is present in the promoters of many genes. This protein is thought to regulate genes involved in embryogenesis and in myocardial differentiation and function, and is necessary for normal testicular development. Mutations in this gene have been associated with cardiac septal defects. Additionally, alterations in gene expression have been associated with several cancer types. Alternative splicing results in multiple transcript variants. [provided by RefSeq, Apr 2015] (NCBI Entrez Gene Database, 2626)

Link: http://www.ncbi.nlm.nih.gov/gene/2626
Set type: transcription factor
Association: target gene-transcription factor associations from low-throughput or high-throughput transcription factor functional studies
Measurement: association by data aggregation

Genes (1770):
COQ10B, HK2, TBCD, CIPC, PLAAT1, TOMM6, STARD5, PEAK1, VPS33B, VPS36, PM20D2, GINS3, MCM7, MAD1L1, FERMT2, STEAP3, TRIB1, AHCYL2, WDCP, TMEM64, ATP1A1, COX6A2, HMBOX1, C12orf57, TMOD1,
NFX1, CCDC142, MACIR, ATP5F1B, ZNF644, FGFR4, ALDH9A1, TBCCD1, EXTL3, TFB2M, RXRB, IGFBP5, CNNM2, IMPACT, TMEM43, LRRC8D, HERC5, ADO, RHBDD3, FYRD1, CHKA, CCNG2, VASN, GEM, VTI1B,
ATXN7L1, UBE2V2, HCN3, NEK1, ZUP1, ZBTB46, RBPJ, FBL, PEX3, DPY19L4, LTBR, RPP38, IER5L, ATOH8, PI4K2B, RAB33B, AEBP2, LTBP4, ZNF521, CCDC88C, MITD1, NR3C1, ACP6, TUT1, TNNI3,
NUCLEOLIN, WEE1, NOD1, P4HB, COQ8A, ETV5, COLGALT1, HLTF, PIK3R1, REEP5, ELP2, CDK5RAP2, EPS8L3, ETFB, CYTH1, EPHA4, CALM1, OXR1, CCNJ, TSLIG3A, PRKAB2, SNX18, KIFAP3, RMDN2, UBE2F,
TMEM108, INPPL1, C1orf174, ZNF827, PICALM, TSPAN13, STK25, ARID5B, BCL9, AKR1B10, TRA2B, UBB, PSMB2, OBSL1, TMEM229B, PPP1R3A, SMG1, NSUN4, COX6A1, SGK3, ZCCHC2, DCTN2, KLF15, SOAT1, MRI1,
GINS1, CBFB, LRRC10, ZC3H13, LRRC41, IDH1, BAG3, STIP1, TMEM192, PLEKHB2, ZBTB40, RARB, ID3, RAB31, LHPP, PANK2, PDS5B, FASTKD2, LONP1, HSD3B1, TLCD5, ANP32E, CLCN6, TBL3, HSPB7,
NDNF, CRIP2, ABHD5, ZNF208, PHLDB2, RAC2, RAB4A, FAM50B, CDC5L, RTCA, TERF2, SNRPE, SCFD2, COLEC12, CCDC15, LIAS, AFF1, DTYMK, BLTP3A, LRRC2, PTGR1, B3GLCT, SLC68A1, TMEM168, TPRN,
RAB11A, PRIM2, CRISPLD2, MYL1, PPP1R3D, SLC12A6, YWHAG, SPATS1, SRSF4, TRAIP, PRKD3, CAPZA1, LTN1, DNAAF19, PDE5A, SIAH2, ABCF3, DYSF, PLPPR1, SAMD10, ACO2, ASB1, LIMS1, DYNLT2B, GTPBP4,
FUBP3, ZNF710, FBXL6, DTD1, RNF185, KAT6B, JAZF1, NFIB, PLEKHB1, ZNF382, SMARCD1, DGCR6, EFNB2, POFUT4, PRSS23, BMF, MRPL9, DPAGT1, ATG7, ABLIM1, CEP295, DCAF5, TTC32, NDFIP1, IP6K2,
SSPN, AFAP1, INPP5B, TRAFD1, ODAD4, AVL9, CHMP3, GBE1, CUX1, GPR146, GIN1, CTNND1, DTWD1, RGS10, HERPUD1, DOP1B, PIH1D2, TMEM208, AMPD3, MAZ, IFT56, MLLT10, PPM1K, PEX14, MYLK3,
PHACTR2, ADCK5, HIPK3, MYBL2, GUCY1A1, DUS1L, INHA, DPF2, RBM39, NFKB1, LZTR1, MBNL2, BST2, IFIT2, AGO2, MIDEAS, TANGO6, ZNF91, MACROH2A1, RASAL1, ADORA3, TMEM41A, TEAD3, MBNL1, NDEL1,
IL4I1, THTPA, PSMG3, USP42, FANCA, ZNHIT2, CPT1C, PCOLCE2, SLC25A4, PALS1, BHLHE41, SNTA1, ZSCAN21, VPS4B, ALG2, FKBP1A, PVR, COPG1, MYO18A, TRPC4AP, NAT10, IER5, TRIM56, DDC, BRI3BP,
TGFB2, FHDC1, ETAA1, CENPQ, SPA17, ZC3H10, IMMT, KAT6A, ATAD2, FAM174A, STK39, RNF144B, SYMPK, MRPL1, KLHL24, TBC1D24, MRPL44, RFC3, ANGEL2, CYB5B, SYN2, AHSA1, MAP3K1, UBXN2A, YWHAZ,
EIF4EBP1, TDRD7, PGM1, PPP1R3B, ATP6V1B2, CASKIN1, PRKCE, TADA3, GYS1, CITED2, TES, MAP2K2, ROCK2, ABHD4, RABGGTB, ASAP1, DEXI, ANKRD11, RNF166, FUCA2, ATAD2B, CALD1, THAP1, RBM43, DNAJC10,
FRA10AC1, SLBP, PLEKHA3, BCL7A, HNRNPC, LMO7, HRG, TMEM18, CMTR1, FNBP1, REEP3, TMEM107, ZDHHC2, CAB39, SAC3D1, ZNF76, ZNF524, TBP, SNRNP35, NRBP1, RACGAP1, NICN1, THBS1, NSMCE3, GCN1,
YAP1, TMEM151A, RCC1L, DCTN1, ST3GAL5, SFXN5, SERINC3, ARID5A, RPL34, BRD10, C1orf35, TRMU, BAIAP2L1, BCL9L, MEAF6, SPOPL, PON2, SETD5, FNDC3B, CYP17A1, PATZ1, ASAH1, EXO5, YARS2, TCEA1,
AGAP1, LRIF1, ITFG2, ATRAID, UBA7, CCNE2, AP5B1, PHF23, TUSC2, SPTA1, MSH6, CSNK1D, LPGAT1, TEX261, MAST2, WTIP, TMOD2, DYM, VAMP8, PUM3, CYBRD1, DGCR2, SMAD5, NSMAF, DUSP12,
CAMSAP2, CCRL2, TPP2, HIKESHI, SPRED1, KRABD3, UROD, SYNE1, VPS51, PRPSAP2, DSTN, NKAIN2, COL12A1, SAP30L, COX19, PARD6A, AOX1, ZNF623, WWP2, PLEKHM3, EHMT2, DRG2, PWWP2B, KLHL41, PWWP2A,
NOMO1, C1orf21, SLC33A1, FAM89A, CTNNA3, KNTC1, KLHL23, DIDO1, SEC13, MAN2A2, ZDHHC6, SLC9A5, NXF1, CASZ1, RAD51C, EDAR, VPS37C, TRIM8, GPATCH1, JMJD8, LTA4H, HMGN1, SNX30, THAP12, SRL,
TXNDC12, SLC25A19, AAR2, ZNF426, GIT2, RILP, BRMS1L, MMP27, JKAMP, BRCA2, ABHD16A, HSF2, SIGMAR1, SLC7A1, KMT5A, PALMD, RABGAP1L, ATP6V0A1, ULK2, TPR, RUFY3, ERI3, MGARP, ZCWPW1, BAZ2A,
AKAP8L, ZRANB3, C6orf89, CAPRIN1, ACADL, TMEM106C, PLEKHG2, CNOT9, ZFP82, DEGS1, YIPF2, SIMC1, STARD6, TEX30, BUD31, PRKAG2, URI1, TACC1, ADPRHL1, RAD54B, RPIA, BFAR, MRRF, ABCC5, FAM110B,
ANXA11, SF3B5, NUDT13, SPRY1, PLEKHA7, BIRC6, CPOX, SPPL2A, MDC1, ERI1, CCDC110, CD274, DNAJB4, ITGAV, UBIAD1, IGFBP4, MCRIP2, SCMH1, PIRT, TPP1, B9D2, BMS1, ASS1, ZRANB1, ZNF780A,
POP4, TBC1D17, THEM4, CPPED1, CDIPT, DLC1, SH3BGR, DIP2B, ADAMTS8, ZNF780B, SLC4A3, TUBD1, TMEM60, FOS, EFNB3, VCL, LNX2, NEXN, METTL16, PDZD2, HNRNPA1, CREG1, FBXL4, FRRS1, NABP2,
MTHFD2L, OTOS, SPINK4, SNAPIN, SLC4A7, MB21D2, IFRD2, CEP20, TNK2, NVL, LNPEP, TMEM70, PABPC4, GATA4, RUNX1T1, SLC4A1AP, DNLZ, MCCC1, LRIG1, QTRT2, DDX5, AKR1A1, PDCD5, OXLD1, ATP2A2,
BCL7C, LACTB2, STARD10, NQO2, SCAMP4, RRP15, GABPB2, TOMM70, EVI5, RHD, ZPBP, SUMF1, MTDH, PFKP, MTUS1, PPP1R13L, ZNF717, FOXP4, ATAD5, MLXIPL, ZBTB41, PPFIA1, DEF8, PGM2L1, ZIC2,
TOP2B, GTF2B, CDK17, TMEM163, SNX33, NSMCE1, KDM2B, SNX16, FGF12, STX11, AVEN, GCC1, DDO, GSTCD, CDH13, GCNT2, SLC45A3, MEF2A, SEC61A1, EIF4E2, SPG21, CASP9, SEC31A, UBE2I, SPECC1L,
PXYLP1, MRPS14, F3, RFC1, DCAF11, POLR1H, IVNS1ABP, DARS1, C2CD2L, RAI1, SSR1, TGIF2, OSBPL5, MAGOH, MYOM2, EPB41L5, GPX4, MTMR10, AARS1, AP1M1, NFKB2, AMFR, SNRK, KIF2A, CALHM2,
WRAP53, TRIM7, AGPAT1, SYNJ2BP, PSPC1, PDP2, NQO1, RELL1, PFN2, GPNMB, LMLN, TNPO1, DDX24, SACK1D, GALK2, ZBTB45, DNAJB5, FBXO48, ST3GAL6, ZNF317, USP15, TMCC2, TSPAN4, BMI1, ITGB2,
TOM1L2, TIGD5, OXSM, TYW1, SCRN3, KIAA1328, PXMP2, COLQ, CAV1, CUEDC2, EDN1, MOB2, LPIN1, PHIP, TGM2, GRAMD1A, MRPS16, GRK4, GGCT, CDKN1B, CXXC5, PAM, OLR1, VPS72, PFN1,
RBMS2, SF3B6, INSR, NDUFA7, FAM228B, TMEM119, PRKAR1A, SYNJ2, C16orf90, C9orf72, FZD3, CIAO2B, ART3, SNX24, IQCE, SERHL, MEPCE, PSMF1, VPS37D, ARL6IP5, SESN3, RAB14, SLC8A1, ANKRD52, MRPS17,
FOXP2, INO80C, SMAD3, MICAL2, CNBD2, STIM2, ARL2BP, METTL9, JTB, MAN2A1, UTP6, TP53RK, SHROOM3, CASTOR3P, RGMB, ZNF595, KANK2, USP32, LSM4, HSD17B7, ADM, ZKSCAN1, KIF2C, MTSS1, ITSN2,
TOP3B, ANKRD40, IGSF9B, GSDMD, ZNF385B, ATG4B, KIRREL1, RALGAPA1, UBE2H, TCF12, LIMA1, RPL13A, ZNF546, SLC35A1, TNRC18, PBX3, RASGRF1, RPS14, ZNF414, AKIRIN1, CORO1B, RANBP3, DDX39B, ATF4, SH3GL3,
PPP1R15B, LAP3, CIZ1, ISOC1, CPAP, JOSD2, ZNF3, TBX3, HELQ, SGSH, LYN, AK1, FAF2, TPH1, OAT, FOSL2, KYAT3, PLEKHA6, HKDC1, GEN1, BTBD3, SCAF8, DHRS3, ALPK3, FLAD1,
MTIF3, UHRF1, SQLE, CLPTM1L, KATNAL1, MED9, NEK7, FLRT2, DACT1, MKI67, KISS1R, PCDH7, TLCD3A, IMPDH1, MTHFD2, LRRFIP1, SCD5, BPNT1, FBXL9P, AHDC1, CPE, HADHA, REST, PPP1R8, MAN2B2,
MKX, CKAP2, NFAT5, SNRNP27, NEDD1, ZNF398, LYAR, RBBP6, AARS2, USP24, NINJ1, LRRC39, RHOBTB2, SLC39A14, NRP2, METTL8, BET1, GBF1, ERCC5, CPT1A, RRAS2, SCRN2, L3MBTL3, PI4KB, ARHGEF7,
TRPM7, NUP98, TMED2, PIGX, FKBP5, SPCS3, KIAA2013, PDLIM1, NXN, KLRG2, PLSCR4, GATAD2B, CROT, EMC3, CYP26B1, USP3, ZNF503, CHMP4B, KCNV2, NEURL2, ARHGAP33, BAZ1B, MSANTD3, STARD13, ASIC4,
MYLK, EPS15, H3-3A, SEMA3A, CAVIN2, BCAP29, OGG1, PTGIR, CCDC63, LDAF1, SNTB2, ABCA3, HNRNPLL, SLC12A4, CD151, COX17, FAM171A1, GMPS, TRIM24, ODC1, C1orf52, SORBS1, ABHD6, PANK4, SPRED3,
PPP1R15A, HADHB, ELF2, RAD18, OTUD7B, HBP1, HNRNPH1, ARG1, SMARCD3, UBE2D1, MOB1B, LATS1, AP3S2, ZNF846, MRAS, RAD51, P2RX7, LNX1, SEPTIN8, EPC2, KLF16, CYCS, ZWINT, VGLL4, PDGFRA,
PLIN1, ITGA6, UCK2, ZC3HAV1L, OLFM2, GDPD5, IRF8, BLTP3B, YIF1B, DDR2, HIP1, BAG6, LPAR3, DENND2B, KHK, AGO1, ARL4A, PIP5K1B, LTA, MARCHF2, KIF1B, PKNOX2, CREBL2, DSTYK, UNC119,
HLA-DMA, RCOR2, PFDN6, NIBAN1, METTL3, ACOXL, ERLIN1, RUVBL2, ANXA7, SLC9A8, RSL1D1, TFCP2L1, PACC1, HECA, CDK19, CLTC, LSM14B, ATP6V1H, TAMM41, U2SURP, RANBP6, TK2, CTCF, GOT1, SNX32,
CAPN10, ADAMTS5, MAP3K20, ANKMY2, ADCY5, BOK, RNF114, EIF3F, CSRP2, SELENOT, WDR73, NUAK2, RFESD, INSIG1, GET1, SELENOI, SPR, SAMD5, MAK16, TOP3A, SUPT5H, VKORC1, SEC14L1, KXD1, PRKAG1,
HELLS, CALM2, PTPN12, ACAD8, DUSP16, SF3B2, FRAT1, LIPT2, FGL1, KDM8, CEP97, MTERF4, HNRNPL, CLASP1, PRRX1, CAMKK2, DYNC1LI1, TMEM38B, GAS6, DBI, PCF11, YJU2, RBL2, HOMER1, CPM,
CHMP6, KCTD13, FXN, PHLDA3, ALKBH3, DMAC2L, PKIA, PRPF18, CUL5, ABHD13, ARID1B, SNCAIP, ZNF428, TMEM176B, CMTM3, NUP205, GABARAP, TNF, NEO1, RCAN2, AMBRA1, RNF187, PPT1, TANC1, EFNA1,
NDUFA9, PELI3, PTPN21, OPRL1, RUMY1, SLC44A2, ITPKC, ADIPOR1, RHOU, ATF6, SVEP1, TIAL1, AKAP1, OCIAD2, CXADR, GSS, RDH10, FAM133B, KLF3, TP53BP1, MTMR9, PSMC6, SRA1, SEC14L2, BCDIN3D,
XTBD1, LETMD1, TNPO2, VPS37B, GARIN5A, TDP1, FBXO8, VPS52, PAFAH2, LSM14A, PRPF6, KDM4D, DOCK3, ACAT1, CAPZA2, ZNF32, PCNP, NPLOC4, B4GALT4, NDUFA12, LTBP3, COL4A4, UFC1, TUBA4A, TMEM167A,
FECH, FTSJ3, APPL2, DENND5A, TRABD2B, SLC4A4, MEX3A, NHLRC1, CBL, IGSF3, MSL1, VAPA, XBP1, TMEM101, C9orf43, PLEKHM1, PTDSS2, KANSL1L, CDPF1, RBL1, CTBP1, KCTD18, ADORA2B, ADAR, PPIF,
ACAA2, TRAPPC9, FBXO7, USP39, FARSA, TMEM41B, SYPL1, OXA1L, MPV17L, SMAP1, SPDYA, MICAL3, WNT11, GTF2H2, MMADHC, MOSMO, CRADD, DNAJC25, PSMD4, PTRH2, CCDC186, ZSWIM8, ZNF112, ABCA7, TMED5,
IGF2BP2, USP30, ASPH, RC3H1, ARL5C, PAQR7, CD180, CTDSP2, TNNI1, SLC46A3, FIGN, PIP4P2, PDE4B, SRXN1, CRYAB, SOD1, AP3M1, ZNF519, CLMB, ARL15, IFT46, PRRC2C, FLYWCH1, TNFAIP1, TRIM55,
PMP22, MAP3K12, PEX2, HIRIP3, SYNPO2L, SF3B1, NBN, CALHM5, USP2, KDM5B, GTF3C1, HOXA3, TUT7, SLC25A27, PDK4, BRIX1, CERS5, ZFP91, PLEKHA2, ADAMTS1, SUB1, SDAD1, CUL4A, ADK, RSAD1,
UBQLN4, MCFD2, ATL2, BCAT2, NBEA, CLCN3, E2F3, CHD2, HES1, SLC66A2, PYCARD, FTH1, ARHGAP5, SNX10, RELB, MATCAP1, KATNIP, MRTFB, LONRF1, ARMC8, HIPK2, EMID1, LGMN, BRD4, MRPS15,
AOPEP, ITGB3BP, PDSS1, PPP6C, POPDC2, CACNA2D3, TMEM135, CHFR, LRFN4, TXLNB, PPARGC1A, USP14, CUTC, RRN3, STAT2, PLPP3, TMEM120A, RGS6, TPM3, CCNE1, KDM6B, EIF1AD, DNAJB1, ESRRG, RBMS1,
LDHC, TRIM68, CGRRF1, NUAK1, GATA5, APEX1, SHISA6, PBX1, OPN3, EVL, SLC48A1, SERBP1, DDR1, KAT14, GCFC2, JADE1, R3HCC1L, RNASEK, INTS7, MAGI1, UAP1, LAPTM4A, RNF170, CISH, MTUS2,
LDB3, TMEM59, N4BP2, NSL1, ADGRA2, FGFR3, GOLIM4, MED13L, MIER1, PIK3IP1, MYCL, TUBB4B, PGS1, DKK3, UQCRH, RAB8B, PTK2, C17orf75, GSE1, NUF2, C8orf33, EEF1A2, RBMS3, GPR22, RGL1,
USP47, SORD, PTPN4, NMRAL1, RBMX, TMEM63A, UQCRC2, RAD54L, TMEM25, NPEPPS, PTBP3, PRMT3, PCGF1, CUL1, SH3GL1, RESF1, PHF3, SLC35B2, DDX19A, STEAP2, MYBPC3, NRIP1, TLNRD1, BZW2, RAPGEF6,
ATP6V0E1, TOPBP1, ACBD6, MNAT1, WDR36, RAB3IP, FSD2, COA5, MPHOSPH8, ARHGAP17, PLIN3, ZNF821, ADAMTS6, RAB2A, FBXO6, DMAP1, LPIN3, ATP6V1F, SLC22A2, SENP6, ITSN1, AP1B1, PCGF3, TRAF3IP2, ZNF266,
BCL6, SCRG1, OGA, TUBGCP5, ZBTB8A, ANKDD1B, SPRING1, GTF2H4, SPECC1, JMJD4, TBK1, DNASE2B, TMEM260, ZNF790, PLEKHA1, RREB1, C1orf216, ABCB8, INTS8, NLRX1, PYROXD1, USP13, COX4I1, MED23, NFKBIZ,
TCAIM, CASP7, HACL2, RALB, SMYD3, MRPL35, TIMP3, TM4SF4, NOA1, RAD54L2, ATXN2, RPP25, FBXO34, CHURC1, SHISAL1, MAP3K11, RNF2, PHACTR4, H2AZ1, SLC2A6, MAPRE1, MREG, PIF1, GDF6, PIK3C2B,
B4GALNT1, RASGRP3, RUBCNL, GDPD1, RPS5, UTRN, DUSP13B, FNTB, RNF149, SMPD1, NANP, ADSS2, MDP1, RNF38, AGPAT5, BRK1, H1-0, DNPEP, FGF18, ATP6V0E2, AKAP10, LRRC61, CDKN2C, MACF1, FOXN3,
GNL3, GAA, GORASP2, ICAM4, ID2, NAA35, POT1, CSTF2T, SHB, POLQ, SRRT, NCOA3, CCNA2, DAAM1, CHPF2, THEM5, TNRC6C, PAFAH1B3, ZFAT, GTPBP8, DSN1, ZRSR2P1, TMEM231, NF2, CD244,
TRIM2, DBT, ZEB2, TYMS, SDC1, STAT6, MRPL50, PSMC2, FRMD4A, IGF1, ATP10A, CST3, AMDHD1, SOX6, HDLBP, UNC45B, FARSB, BOLA3, CTSA, CCDC91, RHOT1, PPP1R11, CREBRF, ZNF585A, TXNL4B,
CISD1, TASP1, SCYL3, PAX3, CHEK2, PELO, RAPGEF2, SIPA1L1, TUBB, ANGPTL6, HIC2, FNDC10, ING2, ELF1, TRAPPC2L, CCDC88A, NMI, SEC24C, SLC26A6, IL6ST, MIB1, NPC2, RTEL1, USP28, MTFR2,
CSNK1A1, DDX41, LARS2, AIF1L, SCNM1, GPR19, NIP7, ARPC4, GIPC1, AGAP3, FZD5, SCARA3, AP2S1, EXT2, KHDRBS1, KCTD5, ARL1, KRR1, PSCA, SLAIN2, RANBP1, SUCLA2, COPG2, RNF168, TFG,
FHL2, GALM, PXDC1, CCNG1, MRFAP1, SYTL2, TAF7, NUDT9, NARS1, URGCP, MKLN1, RASAL2, IFT81, DENND5B, PEF1, KDELR1, PLEKHF2, SGO1, AP4S1, GID8, BANP, TUT4, DNMT3B, UBR3, PKD2L2,
AP1G1, CDK5RAP1, KLHDC3, ZNF408, UBE2L6, ANK3, DNTT, BAZ1A, EZH2, TEX264, KLHL17, PDE12, NAV2, SPATA33, GPS2, ZBTB25, DHX40, NACA, NEBL, LAMTOR1, CACNA1D, ZMYM4, DST, NKX2-5, ELF5,
CALM3, ZNF207, MPDZ, BICC1, ATG4C, NUCB1, TMEM138, COX6B1, ADH5, METTL18, HERC1, DAG1, UVRAG, REL, EML1, MAP2K4, NRM, FBXO4, DYNLL2, SLC43A3, TELO2, MLIP, MIDN, KMT5B, RNF34,
POLR3GL, RCN1, GDI2, CYS1, PPOX, ORMDL1, STAT1, MUTYH, ATF7IP, H1-10, NAA15, ITPK1, TMBIM6, SORBS2, AKT2, SIRT4, SPINDOC, CDK20, ETV4, DNAJB6, ANKIB1, RCC2, NAV1, TGFBR3, TATDN1,
RAB10, NPPB, INTS4, MIEF2, NCKAP1, NRIP3, TXNDC15, ADAMTS15, TMEM143, GAK, SRPK2, CDC34, P4HTM, PLEKHA4, CAMKMT, NFXL1, HPS3, KAZALD1, CDC42SE2, TMEM176A, HAND2, ARID1A, CENPU, MON1B, PRPF19,
LTBP1, PITPNC1, ANLN, NUMA1, ERBB4, HOXA13, WAC, MED10, REXO4, PLEKHG3, NCSTN, PPME1, AQR, LRTM2, MRPL39, TTC13, FILIP1, ARHGAP31, TMEM165, NCALD, EED, CORIN, PLSCR2, RANBP10, RNASEL,
DDX18, PIGL, TBC1D5, RTRAF, FBXL8, BORCS7, SMC6, CUL3, USP4, KLF11, STK11, MAP9, TIMM22, ZNF707, PIGC, ZNF226, PSMD7, PTGDR2, FKBP8, AMDHD2, S1PR2, IHH, PSEN2, FBLN2, PASK,
SAAL1, ACSL1, MYNN, LPP, KMT2E, QTMAN, HINT1, HYAL2, TMEM183A, CNOT1, UBTD1, PCGF6, ACTA2, NAGK, CLIC1, CAD, BSCL2, TBC1D14, ERCC4, BTBD9, DBF4, PTP4A3, MXI1, ECE2, EPHA3,
KDM1A, RBM33, PLCB4, ANAPC5, COX7A1, PINX1, MAPKAPK5, RPTOR, ARHGEF1, E2F7, JPH2, RPLP0, TMEM74B, CELF2, CHCHD1, LPIN2, PHGDH, COQ10A, ABTB1, UROS
